# syncope

Organism: Mus musculus
Source: Mouse Genome Informatics, Mammalian Phenotype annotations of single-gene genotypes

a transient loss of consciousness due to cerebral hypoperfusion with spontaneous return to baseline function without intervention

Genes whose perturbation gives this phenotype (1):
- Rbm20 (RNA binding motif protein 20): Rbm20<em1Hide>/Rbm20<em1Hide> PMID:33110103

Identifier: MP:0031302
Parent terms: is a abnormal cardiovascular system physiology
